Compound: LENVATINIB
Species: Homo sapiens
Database: DGIdb

Targets (15):
- FGFR1 (fibroblast growth factor receptor 1): JAX-CKB, TdgClinicalTrial
- KDR (kinase insert domain receptor): inhibitor; GuideToPharmacology, MyCancerGenome, TALC, TTD, TdgClinicalTrial
- YES1 (YES proto-oncogene 1, Src family tyrosine kinase): DTC
- FLT4 (fms related receptor tyrosine kinase 4): inhibitor; GuideToPharmacology, MyCancerGenome, TALC, TdgClinicalTrial
- PDGFRB (platelet derived growth factor receptor beta): TdgClinicalTrial
- CYP3A5 (cytochrome P450 family 3 subfamily A member 5): PharmGKB
- FLT1 (fms related receptor tyrosine kinase 1): inhibitor; TALC, TdgClinicalTrial
- ABCG2 (ATP binding cassette subfamily G member 2 (JR blood group)): PharmGKB
- RET (ret proto-oncogene): inhibitor; CIViC, JAX-CKB, TALC
- PDGFRA (platelet derived growth factor receptor alpha): TdgClinicalTrial
- NRAS (NRAS proto-oncogene, GTPase): JAX-CKB
- CYP3A4 (cytochrome P450 family 3 subfamily A member 4): PharmGKB
- KIT (KIT proto-oncogene, receptor tyrosine kinase): TdgClinicalTrial
- BRAF (B-Raf proto-oncogene, serine/threonine kinase): JAX-CKB
- FGFR2 (fibroblast growth factor receptor 2): inhibitor; JAX-CKB, TALC
